GO term: protein import into nucleus
Species: Bos taurus
Database: Gene Ontology annotations
Description: The directed movement of a protein from the cytoplasm to the nucleus.
Identifier: GO:0006606
Synonyms: establishment of protein localization to nucleus; protein import into cell nucleus; protein nucleus import; protein transport from cytoplasm to nucleus
Parent terms: is a intracellular protein transport; is a protein localization to nucleus; is a import into nucleus; is a establishment of protein localization to organelle
Child terms with annotated genes: NLS-bearing protein import into nucleus (7); ribosomal protein import into nucleus (1)
Aspect: biological process
Evidence codes: IBA biological aspect of ancestor; IEA electronic annotation; ISS sequence or structural similarity

Genes annotated directly (8):
- AKIRIN2 (akirin 2): involved in, ISS
- HIKESHI (heat shock protein nuclear import factor hikeshi): involved in, ISS; IBA; IEA
- KPNB1 (karyopherin subunit beta 1): involved in, IEA; IBA
- NUTF2 (nuclear transport factor 2): involved in, ISS; IBA; IEA
- RAN (RAN, member RAS oncogene family): involved in, IEA; ISS; IBA
- STAT3 (signal transducer and activator of transcription 3): involved in, IEA; ISS
- TNPO1 (transportin 1): involved in, IEA; IBA
- TNPO2 (transportin 2): involved in, IEA; IBA

Genes annotated directly: involved in, IEA (24):
- E2F3 (E2F transcription factor 3)
- NOTCH1 (notch receptor 1)
- KPNA4 (karyopherin subunit alpha 4)
- MMP12 (matrix metallopeptidase 12)
- KPNA7 (karyopherin subunit alpha 7)
- HEATR3 (HEAT repeat containing 3)
- SIRT6 (sirtuin 6)
- TRAF3IP2 (TRAF3 interacting protein 2)
- ELAVL1 (ELAV like RNA binding protein 1)
- NUP188 (nucleoporin 188)
- BCL3 (BCL3 transcription coactivator)
- IPO4 (importin 4)
- KPNA5 (karyopherin subunit alpha 5)
- SNUPN (snurportin 1)
- TERT (telomerase reverse transcriptase)
- TNPO3 (transportin 3)
- IPO5 (importin 5)
- TPR (translocated promoter region, nuclear basket protein)
- APPL2 (adaptor protein, phosphotyrosine interacting with PH domain and leucine zipper 2)
- ATF2 (activating transcription factor 2)
- PRICKLE1 (prickle planar cell polarity protein 1)
- KPNA2 (karyopherin subunit alpha 2)
- KPNA1 (karyopherin subunit alpha 1)
- KPNA6 (karyopherin subunit alpha 6)

Genes annotated directly: involved in, IBA (18):
FAM53C, IPO11, IPO7, IPO8, NUP107, NUP133, NUP153, NUP155, NUP160, NUP214, NUP50, NUP62, NUP85, NUP93, NUP98, POM121C, SEC13, SPRN

Genes annotated directly: involved in, IBA; IEA (4):
- G5E619
- IPO13 (importin 13)
- IPO9 (importin 9)
- LOC132346044 (GTP-binding nuclear protein Ran-like)

Further genes annotated to more specific terms (1):
RANBP2
